Organism: Mus musculus
Source: MSigDB 2026.2.Mm, GO cellular component

Members (60):
Ppp1r3g, Ppp2r5c, Mras, Ppp4r4, Ppp1r3e, Ppp2r5e, Ppp3r2, Ppp4c, Ppp4r3b, Tox4, Ppp2r1b, Ppp2ca, Acp3, Ppp2r5b, Ppp1r12a, Ppp3ca, Akap5, Ppp3cb, Ppp2r2a, Ppp2r1a, Ankrd28, Ppp2r2c, Ppp3r1, Itpr1, Ppp2r3d,
Ppp2r3a, Ppp1cc, Ppp1r10, Ier5, Ptpa, Ppp2r5a, Ppp4r1, Ppp3cc, Ppp4r3a, Nck1, Ppp4r2, Ppp4r3c1, Shoc2, Kras, Ppp1r3b, Ppp1ca, Ppp1cb, Nkd1, Ppp1r3f, Ppp1r3c, Ppp2r2d, Ppp4r3c2, Hras, Cnep1r1, Ppp1r3d,
Dcps, Ppp1r15a, Ctdnep1, Ppp2r5d, Ppp2cb, Wdr82, Ppp1r15b, Ppp2r2b, Prr3, Ppp1r3a

Set: GOCC_PHOSPHATASE_COMPLEX
phosphatase complex
Exact source: GO:1903293
